# Donohue syndrome

Organism: Xenopus laevis
Source: Alliance of Genome Resources disease annotations
Evidence codes: IEA electronic annotation

A syndrome that is characterized by protuberant and low-set ears, flaring nostrils, thick lips, enlarged secondary sex organs and overwhelming insulin resistance and has material basis in mutation within the INSR gene causing abnormalities in the insulin receptor.

Associated genes (2):
- insr.S (insulin receptor S homeolog): implicated via orthology, IEA based on INSR (Hsa)
- insr.L (insulin receptor L homeolog): implicated via orthology, IEA based on INSR (Hsa)

Identifier: DOID:0050470
Synonyms: leprechaunism; leprechaunism syndrome
Parent terms: is a autosomal recessive disease; is a syndrome; is a Multiple Abnormalities; is a Craniofacial Abnormalities; is a diabetes mellitus
